# Osteoblast, Bone marrow

Organism: Homo sapiens
Source: CellMarker 2.0
Tissue: Bone marrow
Condition: normal

Marker genes (2):
- ALPP (alkaline phosphatase, placental): reported as ALP; experiment (PMID 10457267)
- STRO-1: experiment (PMID 10457267)

Cell Ontology: CL:0000062
Papers: Further characterization of cells expressing STRO-1 in cultures of adult human bone marrow stromal cells. Journal of bone and mineral research : the official journal of the American 1999 (PMID 10457267)
